prostate gland hypoplasia
Mus musculus, Mouse Genome Informatics, Mammalian Phenotype annotations of single-gene genotypes

decrease in the number of normal cells in normal arrangement in the prostate gland, typically resulting in decreased size

Identifier: MP:0005147
Synonyms: hypoplastic prostate gland
Parent terms: is a small prostate gland

Genes whose perturbation gives this phenotype (2):
- Star (steroidogenic acute regulatory protein): Star<tm1Klp>/Star<tm1Klp> PMID:9326645
- Lhcgr (luteinizing hormone/choriogonadotropin receptor): Lhcgr<tm1Hht>/Lhcgr<tm1Hht> PMID:11145748; Lhcgr<tm1Zmlei>/Lhcgr<tm1Zmlei> PMID:11145749
